# Mackenzie's Mission_Reproductive Carrier Screening (part 4 of 4)

Organism: Homo sapiens
Source: PanelApp Australia gene panels (green: diagnostic grade; amber: borderline; red: low evidence)

This panel has been developed by Mackenzie's Mission, a reproductive carrier screening project that will offer testing to 10,000 couples. Criteria used to select genes are: the condition should be life-limiting or disabling, with childhood onset, such that couples would be likely to take steps to avoid having an affected child; and/or be one for which early diagnosis and intervention would substantially change outcome (PMID: 32678339). The panel is managed by Mackenzie's Mission. Please note this panel is no longer in use but represents a historical record of the gene list used by Mackenzie's Mission.

Genes on the panel, continued:
- RMND1: green, (biallelic; Combined oxidative phosphorylation deficiency 11, 614922 (3))
- RMRP: green, (biallelic; Cartilage-hair hypoplasia, 250250 (3))
- RNASEH2A: green, (biallelic; Aicardi-Goutieres syndrome 4, 610333 (3))
- RNASEH2B: green, (biallelic; Aicardi-Goutieres syndrome 2, 610181 (3))
- RNASEH2C: green, (biallelic; Aicardi-Goutieres syndrome 3, 610329 (3))
- RNASET2: green, (biallelic; Leukoencephalopathy, cystic, without megalencephaly, 612951 (3))
- RNU4ATAC: green, (biallelic; Microcephalic osteodysplastic primordial dwarfism, type I, 210710 (3))
- ROBO3 (roundabout guidance receptor 3): green, (biallelic; Gaze palsy, horizontal, with progressive scoliosis, 607313 (3))
- ROGDI: green, (biallelic; Kohlschutter-Tonz syndrome, 226750 (3))
- ROR2 (ROR family WNT receptor 2): green, (biallelic; Robinow syndrome, autosomal recessive, 268310 (3))
- RORC: green, (biallelic; Immunodeficiency 42, 616622 (3), Autosomal recessive)
- RP2: green, (x-linked; Retinitis pigmentosa 2, 312600 (3))
- RPE65: green, (biallelic; Leber congenital amaurosis 2, 204100 (3))
- RPGR: green, (x-linked; Macular degeneration, X-linked atrophic, 300834 (3))
- RPGRIP1 (RPGR interacting protein 1): green, (biallelic; Cone-rod dystrophy 13, 608194 (3))
- RPGRIP1L: green, (biallelic; Meckel syndrome 5, 611561 (3))
- RPL10: amber, (x-linked; Mental retardation, X-linked, syndromic, 35 (MIM#300998))
- RPS6KA3: green, (x-linked; Coffin-Lowry syndrome)
- RRM2B: green, (biallelic; Mitochondrial DNA depletion syndrome 8A (encephalomyopathic type with renal tubulopathy), 612075 (3))
- RSPH1: green, (biallelic; Ciliary dyskinesia, primary, 24, 615481 (3))
- RSPH4A: green, (biallelic; Ciliary dyskinesia, primary, 11, 612649 (3))
- RSPH9: green, (biallelic; Ciliary dyskinesia, primary, 12, 612650 (3))
- RTEL1: green, (biallelic; Dyskeratosis congenita, autosomal recessive 5, 615190 (3))
- RTN4IP1: green, (biallelic; Optic atrophy 10 with or without ataxia, mental retardation, and seizures, 616732 (3), Autosomal recessive)
- RTTN: green, (biallelic; Polymicrogyria with seizures, 614833 (3))
- RXYLT1: green, (biallelic; Muscular dystrophy-dystroglycanopathy (congenital with brain and eye anomalies), type A, 10, 615041 (3))
- RYR1: green, (biallelic; Minicore myopathy with external ophthalmoplegia, 255320 (3))
- SACS: green, (biallelic; Spastic ataxia, Charlevoix-Saguenay type, 270550 (3))
- SAMD9: green, (biallelic; Tumoral calcinosis, familial, normophosphatemic, 610455 (3))
- SAMHD1: green, (biallelic; Aicardi-Goutieres syndrome 5, 612952 (3))
- SAR1B: green, (biallelic; Chylomicron retention disease, 246700 (3))
- SARS2: green, (biallelic; Hyperuricemia, pulmonary hypertension, renal failure, and alkalosis, 613845 (3))
- SBDS: green, (biallelic; Shwachman-Diamond syndrome, 260400 (3))
- SBF2: green, (biallelic; Charcot-Marie-Tooth disease, type 4B2, 604563 (3))
- SC5D: green, (biallelic; Lathosterolosis, 607330 (3))
- SCARB2: green, (biallelic; Epilepsy, progressive myoclonic 4, with or without renal failure, 254900 (3))
- SCARF2: green, (biallelic; Van den Ende-Gupta syndrome, 600920 (3))
- SCN9A: green, (biallelic; Insensitivity to pain, congenital, 243000 (3))
- SCNN1A (sodium channel epithelial 1 subunit alpha): green, (biallelic; Pseudohypoaldosteronism, type I, 264350 (3))
- SCNN1B: green, (biallelic; Pseudohypoaldosteronism, type I, 264350 (3))
- SCO2: green, (biallelic; Cardioencephalomyopathy, fatal infantile, due to cytochrome c oxidase deficiency 1, 604377 (3))
- SCYL1: green, (biallelic; Spinocerebellar ataxia, autosomal recessive 21, 616719 (3))
- SDCCAG8: green, (biallelic; Bardet-Biedl syndrome 16, 615993 (3))
- SDHAF1: green, (biallelic; Mitochondrial complex II deficiency, 252011 (3))
- SEC23A: green, (biallelic; Craniolenticulosutural dysplasia, 607812 (3))
- SEC23B: green, (biallelic; Dyserythropoietic anemia, congenital, type II, 224100 (3))
- SELENON: green, (biallelic; Muscular dystrophy, rigid spine, 1, 602771 (3))
- SEMA4A: green, (biallelic; Cone-rod dystrophy 10, 610283 (3))
- SEPSECS: green, (biallelic; Pontocerebellar hypoplasia type 2D, 613811 (3))
- SERAC1: green, (biallelic; 3-methylglutaconic aciduria with deafness, encephalopathy, and Leigh-like syndrome, 614739 (3))
- SERPINA1: green, (biallelic; Emphysema-cirrhosis, due to AAT deficiency, 613490 (3))
- SERPINF1 (serpin family F member 1): green, (biallelic; Osteogenesis imperfecta, type VI, 613982 (3))
- SERPINH1: green, (biallelic; Orofaciodigital syndrome VI, 277170 (3))
- SETX: green, (biallelic; Spinocerebellar ataxia, autosomal recessive 1, 606002 (3))
- SFTPB: green, (biallelic; Surfactant metabolism dysfunction, pulmonary, 1, 265120 (3))
- SGCA: green, (biallelic; Muscular dystrophy, limb-girdle, type 2D, 608099 (3))
- SGCB: green, (biallelic; Muscular dystrophy, limb-girdle, type 2E, 604286 (3))
- SGCD: green, (biallelic; Muscular dystrophy, limb-girdle, type 2F, 601287 (3))
- SGCG: green, (biallelic; Muscular dystrophy, limb-girdle, type 2C, 253700 (3))
- SGO1: green, (biallelic; Chronic atrial and intestinal dysrhythmia, 616201 (3))
- SGPL1: green, (biallelic; Nephrotic syndrome 14, 617575 (3), Autosomal recessive)
- SGSH: green, (biallelic; Mucopolysaccharidisis type IIIA (Sanfilippo A), 252900 (3))
- SH2D1A: green, (x-linked; Lymphoproliferative syndrome, X-linked, 1, 308240 (3))
- SH3PXD2B: green, (biallelic; Frank-ter Haar syndrome, 249420 (3))
- SH3TC2: green, (biallelic; Charcot-Marie-Tooth disease, type 4C, 601596 (3))
- SHOX: green, (biallelic; Langer mesomelic dysplasia, 249700 (3))
- SIL1 (SIL1 nucleotide exchange factor): green, (biallelic; Marinesco-Sjogren syndrome, 248800 (3))
- SKIC2: green, (biallelic; Trichohepatoenteric syndrome 2, 614602 (3))
- SKIC3: green, (biallelic; Trichohepatoenteric syndrome 1, 222470 (3))
- SLC12A1: green, (biallelic; Bartter syndrome, type 1, 601678 (3))
- SLC12A5: green, (biallelic; Epileptic encephalopathy, early infantile, 34, 616645 (3), Autosomal recessive)
- SLC12A6 (solute carrier family 12 member 6): green, (biallelic; Agenesis of the corpus callosum with peripheral neuropathy, 218000 (3))
- SLC13A5: green, (biallelic; Epileptic encephalopathy, early infantile, 25, 615905 (3))
- SLC16A1: green, (biallelic; Monocarboxylate transporter 1 deficiency, 616095 (3))
- SLC16A2: green, (x-linked; Allan-Herndon-Dudley syndrome)
- SLC17A5: green, (biallelic; Sialic acid storage disorder, infantile, 269920 (3))
- SLC19A2: green, (biallelic; Thiamine-responsive megaloblastic anemia syndrome, 249270 (3))
- SLC19A3: green, (biallelic; Thiamine metabolism dysfunction syndrome 2 (biotin- or thiamine-responsive encephalopathy type 2), 607483 (3))
- SLC1A4: green, (biallelic; Spastic tetraplegia, thin corpus callosum, and progressive microcephaly, 616657 (3))
- SLC22A5: green, (biallelic; Carnitine deficiency, systemic primary, 212140 (3))
- SLC24A5: green, (biallelic; Albinism, oculocutaneous, type VI, 113750 (3))
- SLC25A1 (solute carrier family 25 member 1): green, (biallelic; Combined D-2- and L-2-hydroxyglutaric aciduria, 615182 (3))
- SLC25A13: green, (biallelic; Citrullinemia, type II, neonatal-onset, 605814 (3))
- SLC25A15: green, (biallelic; Hyperornithinemia-hyperammonemia-homocitrullinemia syndrome, 238970 (3))
- SLC25A19: green, (biallelic; Thiamine metabolism dysfunction syndrome 4 (progressive polyneuropathy type), 613710 (progressive polyneuropathy type), 613710)
- SLC25A22: green, (biallelic; Epileptic encephalopathy, early infantile, 3, 609304 (3))
- SLC25A38: green, (biallelic; Anemia, sideroblastic, pyridoxine-refractory, autosomal recessive, 205950 (3))
- SLC25A46: green, (biallelic; Neuropathy, hereditary motor and sensory, type VIB, 616505 (3), Autosomal recessive)
- SLC26A2: green, (biallelic; Achondrogenesis Ib, 600972 (3))
- SLC26A3: green, (biallelic; Diarrhea 1, secretory chloride, congenital, 214700 (3))
- SLC29A3: green, (biallelic; Histiocytosis-lymphadenopathy plus syndrome, 602782 (3))
- SLC2A10: green, (biallelic; Arterial tortuosity syndrome, 208050 (3))
- SLC2A2: green, (biallelic; Fanconi-Bickel syndrome, 227810 (3))
- SLC30A10: green, (biallelic; Hypermanganesemia with dystonia, polycythemia, and cirrhosis, 613280 (3))
- SLC33A1: green, (biallelic; Congenital cataracts, hearing loss, and neurodegeneration, 614482 (3))
- SLC35A3: green, (biallelic; Arthrogryposis, mental retardation, and seizures (MIM615553)) PMID:24031089 PMID:28777481
- SLC35D1 (solute carrier family 35 member D1): green, (biallelic; Schneckenbecken dysplasia, 269250 (3))
- SLC37A4: green, (biallelic; Glycogen storage disease Ib, 232220 (3))
- SLC38A8: green, (biallelic; Foveal hypoplasia 2, with or without optic nerve misrouting and/or anterior segment dysgenesis, 609218 (3))
- SLC39A14: green, (biallelic; Hypermanganesemia with dystonia 2, 617013 (3), Autosomal recessive)
- SLC39A4: green, (biallelic; Acrodermatitis enteropathica, 201100 (3))
- SLC39A8: green, (biallelic; Congenital disorder of glycosylation, type IIn, 616721 (3), Autosomal recessive)
- SLC45A2: green, (biallelic; Albinism, oculocutaneous, type IV, 606574 (3))
- SLC46A1: green, (biallelic; Folate malabsorption, hereditary, 229050 (3))
- SLC4A1: green, (biallelic; Renal tubular acidosis, distal, AR, 611590 (3))
- SLC4A4: green, (biallelic; Renal tubular acidosis, proximal, with ocular abnormalities, 604278 (3))
- SLC52A2: green, (biallelic; Brown-Vialetto-Van Laere syndrome 2, 614707 (3))
- SLC52A3: green, (biallelic; Brown-Vialetto-Van Laere syndrome 1, 211530 (3))
- SLC5A7: green, (biallelic; Myasthenic syndrome, congenital, 20, presynaptic, 617143 (3), Autosomal recessive)
- SLC6A3 (solute carrier family 6 member 3): green, (biallelic; Parkinsonism-dystonia, infantile, 613135 (3))
- SLC6A5: green, (biallelic; Hyperekplexia 3, 614618 (3))
- SLC6A8: green, (x-linked; Cerebral creatine deficiency syndrome 1, 300352 (3))
- SLC7A7: green, (biallelic; Lysinuric protein intolerance, 222700 (3))
- SLC9A3: green, (biallelic; Diarrhea 8, secretory sodium, congenital, 616868 (3), Autosomal recessive)
- SLC9A6 (solute carrier family 9 member A6): green, (x-linked; Mental retardation, X-linked syndromic, Christianson type)
- SMARCAL1: green, (biallelic; Schimke immunoosseous dysplasia, 242900 (3))
- SMN1: green, (biallelic; Spinal muscular atrophy-1, 253300 (3))
- SMPD1: green, (biallelic; Niemann-Pick disease, type A, 257200 (3))
- SMS (spermine synthase): green, (x-linked; Mental retardation, X-linked, Snyder-Robinson type, 309583 (3))
- SNAP29: green, (biallelic; Cerebral dysgenesis, neuropathy, ichthyosis, and palmoplantar keratoderma syndrome, 609528 (3))
- SNORD118: green, (biallelic; Leukoencephalopathy, brain calcifications, and cysts, 614561 (3), Autosomal recessive)
- SNX14: green, (biallelic; Spinocerebellar ataxia, autosomal recessive 20, 616354 (3))
- SOST: green, (biallelic; Sclerosteosis 1, 269500 (3))
- SP110: green, (biallelic; Hepatic venoocclusive disease with immunodeficiency, 235550 (3))
- SPAG1: green, (biallelic; Ciliary dyskinesia, primary, 28, 615505 (3))
- SPART: green, (biallelic; Troyer syndrome, 275900 (3))
- SPATA7: green, (biallelic; Leber congenital amaurosis 3, 604232 (3))
- SPEG: green, (biallelic; Centronuclear myopathy 5, MIM# 615959) PMID:25087613 PMID:31625632
- SPG11 (SPG11 vesicle trafficking associated, spatacsin): green, (biallelic; Spastic paraplegia 11, autosomal recessive, 604360 (3))
- SPINK5 (serine peptidase inhibitor Kazal type 5): green, (biallelic; Netherton syndrome, 256500 (3))
- SPINT2: green, (biallelic; Diarrhea 3, secretory sodium, congenital, syndromic, 270420 (3))
- SPR: green, (biallelic; Dystonia, dopa-responsive, due to sepiapterin reductase deficiency, 612716 (3))
- SQSTM1: green, (biallelic; Neurodegeneration with ataxia, dystonia, and gaze palsy, childhood-onset, 617145 (3), Autosomal recessive)
- SRD5A3: green, (biallelic; Congenital disorder of glycosylation, type Iq, 612379 (3))
- SSR4: green, (x-linked; Congenital disorder of glycosylation, type Iy, 300934 (3), X-linked recessive)
- ST3GAL5: green, (biallelic; Salt and pepper developmental regression syndrome, 609056 (3), Autosomal recessive)
- STAMBP: green, (biallelic; Microcephaly-capillary malformation syndrome, 614261 (3))
- STAR: green, (biallelic; Lipoid adrenal hyperplasia, 201710 (3))
- STAT1: green, (biallelic; Immunodeficiency 31B, mycobacterial and viral infections, autosomal recessive, 613796 (3))
- STIL: green, (biallelic; Microcephaly 7, primary, autosomal recessive, 612703 (3))
- STIM1 (stromal interaction molecule 1): green, (biallelic; Immunodeficiency 10, 612783 (3))
- STRA6: green, (biallelic; Microphthalmia, isolated, with coloboma 8, 601186 (3))
- STRADA: green, (biallelic; Polyhydramnios, megalencephaly, and symptomatic epilepsy, 611087 (3), Autosomal recessive)
- STUB1: green, (biallelic; Spinocerebellar ataxia, autosomal recessive 16, 615768 (3))
- STX11 (syntaxin 11): green, (biallelic; Hemophagocytic lymphohistiocytosis, familial, 4, 603552 (3))
- STXBP2: green, (biallelic; Hemophagocytic lymphohistiocytosis, familial, 5, 613101 (3))
- SUCLA2: green, (biallelic; Mitochondrial DNA depletion syndrome 5 (encephalomyopathic with or without methylmalonic aciduria), 612073 (3))
- SUCLG1: green, (biallelic; Mitochondrial DNA depletion syndrome 9 (encephalomyopathic type with methylmalonic aciduria), 245400 (3))
- SUMF1: green, (biallelic; Multiple sulfatase deficiency, 272200 (3))
- SUOX: green, (biallelic; Sulfite oxidase deficiency, 272300 (3))
- SURF1: green, (biallelic; Leigh syndrome, due to COX deficiency, 256000 (3))
- SYN1: green, (x-linked; Epilepsy, X-linked, with variable learning disabilities and behavior disorders, 300491 (3))
- SYP: green, (x-linked; Intellectual developmental disorder, X-linked 96, MIM# 300802)
- TAFAZZIN: green, (x-linked; Barth syndrome, 302060 (3))
- TALDO1: green, (biallelic; Transaldolase deficiency, 606003 (3))
- TANGO2: green, (biallelic; Metabolic encephalomyopathic crises, recurrent, with rhabdomyolysis, cardiac arrhythmias, and neurodegeneration)
- TAP1: green, (biallelic; Bare lymphocyte syndrome, type I, 604571 (3))
- TBC1D20: red, (biallelic; Warburg micro syndrome 4, MIM# 615663; Martsolf syndrome) PMID:24239381 PMID:32740904
- TBC1D23: green, (biallelic; Pontocerebellar hypoplasia, type 11, 617695 (3), Autosomal recessive)
- TBC1D24: green, (biallelic; Epileptic encephalopathy, early infantile, 16, 615338 (3))
- TBCD: green, (biallelic; Encephalopathy, progressive, early-onset, with brain atrophy and thin corpus callosum, 617193 (3), Autosomal recessive)
- TBCE: green, (biallelic; Kenny-Caffey syndrome-1, 244460 (3))
- TBCK: green, (biallelic; Hypotonia, infantile, with psychomotor retardation and characteristic facies 3, 616900 (3), Autosomal recessive)
- TBX19: green, (biallelic; Adrenocorticotropic hormone deficiency, 201400 (3))
- TBX22: red, (x-linked; Cleft palate with ankyloglossia, MIM #303400)
- TCAP: green, (biallelic; Muscular dystrophy, limb-girdle, type 2G, 601954 (3))
- TCIRG1: green, (biallelic; Osteopetrosis, autosomal recessive 1, 259700 (3))
- TCN2: green, (biallelic; Transcobalamin II deficiency, 275350 (3))
- TCTN2 (tectonic family member 2): green, (biallelic; Joubert syndrome 24)
- TCTN3: green, (biallelic; Joubert syndrome 18, 614815 (3))
- TDRD7: green, (biallelic; Cataract 36, 613887 (3))
- TELO2 (telomere maintenance 2): green, (biallelic; You-Hoover-Fong syndrome, 616954 (3), Autosomal recessive)
- TF: green, (biallelic; Atransferrinemia, 209300 (3))
- TGM1: green, (biallelic; Ichthyosis, congenital, autosomal recessive 1, 242300 (3))
- TH: green, (biallelic; Segawa syndrome, recessive, 605407 (3))
- THOC2: green, (x-linked; Mental retardation, X-linked 12/35, 300957 (3), X-linked recessive)
- TIMM8A (translocase of inner mitochondrial membrane 8A): green, (x-linked; Jensen syndrome, 311150 (3))
- TJP2: green, (biallelic; Cholestasis, progressive familial intrahepatic 4, 615878 (3))
- TK2: green, (biallelic; Mitochondrial DNA depletion syndrome 2 (myopathic type), 609560 (3))
- TMCO1: green, (biallelic; Craniofacial dysmorphism, skeletal anomalies, and mental retardation syndrome, 213980 (3))
- TMEM107: green, (biallelic; Orofaciodigital syndrome XVI, 617563 (3), Autosomal recessive)
- TMEM126A: green, (biallelic; Optic atrophy 7, 612989 (3))
- TMEM138: green, (biallelic; Joubert syndrome 16, 614465 (3))
- TMEM165: green, (biallelic; Congenital disorder of glycosylation, type IIk, 614727 (3))
- TMEM216: green, (biallelic; Joubert syndrome 2, 608091 (3))
- TMEM231: green, (biallelic; Joubert syndrome 20, 614970 (3))
- TMEM237: green, (biallelic; Joubert syndrome 14, 614424 (3))
- TMEM67: green, (biallelic; Joubert syndrome 6, 610688 (3))
- TMEM70: green, (biallelic; Mitochondrial complex V (ATP synthase) deficiency, nuclear type 2, 614052 (3))
- TMEM94: amber, (biallelic; Intellectual developmental disorder with cardiac defects and dysmorphic facies, MIM#618316) PMID:30526868
- TMTC3: green, (biallelic; Lissencephaly 8, 617255 (3), Autosomal recessive)
- TNFRSF11A: green, (biallelic; Osteopetrosis, autosomal recessive 7, 612301 (3))
- TNFRSF11B: green, (biallelic; Paget disease of bone 5, juvenile-onset, 239000 (3))
- TNFRSF13B: green, (biallelic; Immunodeficiency, common variable, 2, 240500 (3))
- TNFSF11: green, (biallelic; Osteopetrosis, autosomal recessive 2, 259710 (3))
- TNNT1 (troponin T1, slow skeletal type): green, (biallelic; Nemaline myopathy 5, Amish type, 605355 (3))
- TOE1: green, (biallelic; Pontocerebellar hypoplasia, type 7, 614969 (3), Autosomal recessive)
- TP53RK: red, (biallelic; Galloway-Mowat syndrome 4, MIM# 617730) PMID:28805828 PMID:30053862
- TPI1: green, (biallelic; Hemolytic anemia due to triosephosphate isomerase deficiency, 615512 (3))
- TPK1: green, (biallelic; Thiamine metabolism dysfunction syndrome 5 (episodic encephalopathy type), 614458 (3))
- TPM3: green, (biallelic; Nemaline myopathy 1, autosomal dominant or recessive, 609284 (3))
- TPP1: green, (biallelic; Ceroid lipofuscinosis, neuronal, 2, 204500 (3))
- TPRKB: red, (biallelic; Galloway-Mowat syndrome 5, MIM# 617731) PMID:28805828 PMID:30053862
- TRAC: amber, (biallelic; Immunodeficiency 7, TCR-alpha/beta deficient, 615387 (3))
- TRAPPC11: green, (biallelic; Muscular dystrophy, limb-girdle, type 2S, 615356 (3))
- TRAPPC12: red, (biallelic; Encephalopathy, progressive, early-onset, with brain atrophy and spasticity, MIM# 617669) PMID:32369837 PMID:28777934
- TRAPPC6B (trafficking protein particle complex subunit 6B): red, (biallelic; Neurodevelopmental disorder with microcephaly, epilepsy, and brain atrophy, MIM# 617862) PMID:28626029 PMID:28397838
- TRAPPC9: green, (biallelic; Mental retardation, autosomal recessive 13, 613192 (3))
- TRDN: green, (biallelic; Ventricular tachycardia, catecholaminergic polymorphic, 5, with or without muscle weakness, 615441 (3))
- TREX1: green, (biallelic; Aicardi-Goutieres syndrome 1, dominant and recessive, 225750 (3))
- TRIM32: green, (biallelic; Muscular dystrophy, limb-girdle, type 2H, 254110 (3))
- TRIM37: green, (biallelic; Mulibrey nanism, 253250 (3))
- TRIP11: green, (biallelic; Achondrogenesis, type IA, 200600 (3))
- TRIT1: green, (biallelic; Combined oxidative phosphorylation deficiency 35, 617873 (3), Autosomal recessive)
- TRMT10A: green, (biallelic; Microcephaly, short stature, and impaired glucose metabolism, 616033 (3))
- TRMU: green, (biallelic; Liver failure, transient infantile, 613070 (3))
- TRNT1: green, (biallelic; Sideroblastic anemia with B-cell immunodeficiency, periodic fevers, and developmental delay, 616084 (3))
- TRPM6 (transient receptor potential cation channel subfamily M member 6): green, (biallelic; Hypomagnesemia 1, intestinal, 602014 (3))
- TSEN2: green, (biallelic; Pontocerebellar hypoplasia type 2B, 612389 (3))
- TSEN54: green, (biallelic; Pontocerebellar hypoplasia type 2A, 277470 (3))
- TSFM: green, (biallelic; Combined oxidative phosphorylation deficiency 3, 610505 (3))
- TSHB: green, (biallelic; Hypothryoidism, congenital, nongoitrous 4, 275100 (3))
- TSPAN7 (tetraspanin 7): green, (x-linked; Mental retardation, X-linked 58, 300210 (3))
- TSPYL1: red, (biallelic; Sudden infant death with dysgenesis of the testes syndrome, 608800 (3))
- TTC19: green, (biallelic; Mitochondrial complex III deficiency, nuclear type 2, 615157 (3))
- TTC21B: green, (biallelic; Short-rib thoracic dysplasia 4 with or without polydactyly, 613819 (3))
- TTC7A (tetratricopeptide repeat domain 7A): green, (biallelic; Gastrointestinal defects and immunodeficiency syndrome, 243150 (3))
- TTC8: green, (biallelic; Bardet-Biedl syndrome 8, 615985 (3))
- TTI2: green, (biallelic; Mental retardation, autosomal recessive 39, 615541 (3))
- TTN: green, (biallelic; Myopathy, early-onset, with fatal cardiomyopathy, 611705 (3))
- TTPA: green, (biallelic; Ataxia with isolated vitamin E deficiency, 277460 (3))
- TUBA8 (tubulin alpha 8): red, (biallelic; Polymicrogyria with optic nerve hypoplasia, 613180 (3))
- TUBGCP4: green, (biallelic; Microcephaly and chorioretinopathy, autosomal recessive, 3, 616335 (3))
- TUBGCP6 (tubulin gamma complex component 6): green, (biallelic; Microcephaly and chorioretinopathy, autosomal recessive, 1, 251270 (3))
- TUFM (Tu translation elongation factor, mitochondrial): green, (biallelic; Combined oxidative phosphorylation deficiency 4, 610678 (3))
- TULP1: green, (biallelic; Retinitis pigmentosa 14, 600132 (3))
- TUSC3: green, (biallelic; Mental retardation, autosomal recessive 7, 611093 (3))
- TWNK: green, (biallelic; Mitochondrial DNA depletion syndrome 7 (hepatocerebral type), 271245 (3))
- TXNL4A: green, (biallelic; Burn-McKeown syndrome, 608572 (3))
- TYK2: green, (biallelic; Immunodeficiency 35, 611521 (3))
- TYMP: green, (biallelic; Mitochondrial DNA depletion syndrome 1 (MNGIE type), 603041 (3))
- TYR: green, (biallelic; Albinism, oculocutaneous, type IA, 203100 (3))
- TYRP1: green, (biallelic; Albinism, oculocutaneous, type III, 203290 (3))
- UBA1: green, (x-linked; Spinal muscular atrophy, X-linked 2, infantile, 301830 (3))
- UBA5 (ubiquitin like modifier activating enzyme 5): green, (biallelic; Epileptic encephalopathy, early infantile, 44, 617132 (3), Autosomal recessive)
- UBE2A: green, (x-linked; Mental retardation, X-linked syndromic, Nascimento-type, 300860 (3))
- UBE2T: green, (biallelic; Fanconi anemia, complementation group T, 616435 (3))
- UBE3B: green, (biallelic; Kaufman oculocerebrofacial syndrome, 244450 (3))
- UBR1: green, (biallelic; Johanson-Blizzard syndrome, 243800 (3))
- UFM1: green, (biallelic; Leukodystrophy, hypomyelinating, 14, 617899 (3), Autosomal recessive)
- UGT1A1 (UDP glucuronosyltransferase family 1 member A1): green, (biallelic; Crigler-Najjar syndrome, type I, 218800 (3))
- UMPS: green, (biallelic; Orotic aciduria, 258900 (3))
- UNC13D: green, (biallelic; Hemophagocytic lymphohistiocytosis, familial, 3, 608898 (3))
- UNC80: green, (biallelic; Hypotonia, infantile, with psychomotor retardation and characteristic facies 2, 616801 (3), Autosomal recessive)
- UPB1: red, (biallelic; Beta-ureidopropionase deficiency, MIM #613161) PMID:24526388
- UPF3B: green, (x-linked; Mental retardation, X-linked, syndromic 14, 300676 (3))
- UQCRC2: red, (biallelic; Mitochondrial complex III deficiency, nuclear type 5, 615160 (3))
- UQCRQ: green, (biallelic; Mitochondrial complex III deficiency, nuclear type 4, 615159 (3))
- UROS: green, (biallelic; Porphyria, congenital erythropoietic, 263700 (3))
- USB1: green, (biallelic; Poikiloderma with neutropenia, 604173 (3))
- USH1C (USH1 protein network component harmonin): green, (biallelic; Usher syndrome, type 1C, 276904 (3))
- USH1G: green, (biallelic; Usher syndrome, type 1G, 606943 (3))
- USH2A: green, (biallelic; Usher syndrome, type 2A, 276901 (3))
- USP9X: green, (x-linked; Mental retardation, X-linked 99, 300919 (3))
- VARS1: green, (biallelic; Neurodevelopmental disorder with microcephaly, seizures, and cortical atrophy, 617802 (3), Autosomal recessive)
- VARS2: green, (biallelic; Combined oxidative phosphorylation deficiency 20, 615917 (3))
- VIPAS39: green, (biallelic; Arthrogryposis, renal dysfunction, and cholestasis 2, 613404 (3))
- VKORC1: green, (biallelic; Vitamin K-dependent clotting factors, combined deficiency of, 2, 607473 (3))
- VLDLR: green, (biallelic; Cerebellar hypoplasia and mental retardation with or without quadrupedal locomotion 1, 224050 (3))
- VMA21: green, (x-linked; Myopathy, X-linked, with excessive autophagy, 310440 (3), X-linked recessive)
- VMA22: green, (biallelic; Congenital disorder of glycosylation, type IIo, 616828 (3), Autosomal recessive)
- VPS11 (VPS11 core subunit of CORVET and HOPS complexes): green, (biallelic; Leukodystrophy, hypomyelinating, 12, 616683 (3), Autosomal recessive)
- VPS13A: green, (biallelic; Choreoacanthocytosis, 200150 (3))
- VPS13B: green, (biallelic; Cohen syndrome, 216550 (3))
- VPS33B: green, (biallelic; Arthrogryposis, renal dysfunction, and cholestasis 1, 208085 (3))
- VPS37A (VPS37A subunit of ESCRT-I): green, (biallelic; Spastic paraplegia 53, autosomal recessive, 614898 (3))
- VPS45: green, (biallelic; Neutropenia, severe congenital, 5, autosomal recessive, 615285 (3))
- VPS53: green, (biallelic; Pontocerebellar hypoplasia, type 2E, 615851 (3))
- VRK1: green, (biallelic; Pontocerebellar hypoplasia type 1A, 607596 (3))
- VSX2: green, (biallelic; Microphthalmia with coloboma 3, 610092 (3))
- VWF: green, (biallelic; von Willebrand disease, types 2A, 2B, 2M, and 2N, 613554 (3))
- WARS2: green, (biallelic; Neurodevelopmental disorder, mitochondrial, with abnormal movements and lactic acidosis, with or without seizures, 617710 (3), Autosomal recessive)
- WAS: green, (x-linked; Wiskott-Aldrich syndrome, 301000 (3))
- WDR19: green, (biallelic; Senior-Loken syndrome 8, 616307 (3))
- WDR35: green, (biallelic; Short-rib thoracic dysplasia 7 with or without polydactyly, 614091 (3))
- WDR45B: green, (biallelic; Neurodevelopmental disorder with spastic quadriplegia and brain abnormalities with or without seizures, 617977 (3), Autosomal recessive)
- WDR62: green, (biallelic; Microcephaly 2, primary, autosomal recessive, with or without cortical malformations, 604317 (3))
- WDR73: green, (biallelic; Galloway-Mowat syndrome, 251300 (3))
- WDR81: green, (biallelic; Cerebellar ataxia, mental retardation, and dysequilibrium syndrome 2, 610185 (3))
- WFS1: green, (biallelic; Wolfram syndrome, 222300 (3))
- WHRN: green, (biallelic; Usher syndrome, type 2D, 611383 (3))
- WNK1: green, (biallelic; Neuropathy, hereditary sensory and autonomic, type II, 201300 (3))
- WNT1: green, (biallelic; Osteogenesis imperfecta, type XV, 615220 (3))
- WNT10B: green, (biallelic; Split-hand/foot malformation 6, 225300 (3))
- WNT7A: green, (biallelic; Ulna and fibula, absence of, with severe limb deficiency, 276820 (3))
- WRAP53: green, (biallelic; Dyskeratosis congenita, autosomal recessive 3, 613988 (3))
- WRN: green, (biallelic; Werner syndrome, 277700 (3))
- WWOX: green, (biallelic; Epileptic encephalopathy, early infantile, 28, 616211 (3))
- XIAP: green, (x-linked; Lymphoproliferative syndrome, X-linked, 2, 300635 (3))
- XPA: green, (biallelic; Xeroderma pigmentosum, group A, 278700 (3))
- XPC (XPC complex subunit, DNA damage recognition and repair factor): green, (biallelic; Xeroderma pigmentosum, group C, 278720 (3))
- XPNPEP3: amber, (biallelic; Nephronophthisis-like nephropathy 1, 613159 (3))
- XRCC4: green, (biallelic; Short stature, microcephaly, and endocrine dysfunction, 616541 (3), Autosomal recessive)
- XYLT1: green, (biallelic; Desbuquois dysplasia 2, 615777 (3))
- XYLT2: green, (biallelic; Spondyloocular syndrome, 605822 (3), Autosomal recessive)
- YARS2: green, (biallelic; Myopathy, lactic acidosis, and sideroblastic anemia 2, 613561 (3))
- YIF1B: red, (biallelic; Central hypotonia; Failure to thrive) PMID:32006098 PMID:26077767
- ZAP70: green, (biallelic; Selective T-cell defect, 269840 (3))
- ZBTB24: green, (biallelic; Immunodeficiency-centromeric instability-facial anomalies syndrome-2, 614069 (3))
- ZC4H2: green, (x-linked; Wieacker-Wolff syndrome, 314580 (3))
- ZDHHC9: green, (x-linked; Mental retardation, X-linked syndromic, Raymond type, 300799 (3))
- ZFYVE26: green, (biallelic; Spastic paraplegia 15, autosomal recessive, 270700 (3))
- ZIC3: green, (x-linked; Congenital heart defects, nonsyndromic, 1, X-linked, 306955 (3))
- ZMPSTE24: green, (biallelic; Restrictive dermopathy, lethal, 275210 (3))
- ZMYND10: green, (biallelic; Ciliary dyskinesia, primary, 22, 615444 (3))
- ZNF335: green, (biallelic; Microcephaly 10, primary, autosomal recessive)
- ZNF469: red, (biallelic; Brittle cornea syndrome 1, MIM #229200)
- ZNF711 (ZFX family zinc finger ZNF711): green, (x-linked; Mental retardation, X-linked 97, 300803 (3))
- ZNHIT3: green, (biallelic; PEHO syndrome, 260565 (3), Autosomal recessive)

Parent terms: is a Screening
